Organism: Nakaseomyces glabratus CBS 138
Source: Gene Ontology annotations
Aspect: molecular function
Evidence codes: IEA electronic annotation

Genes annotated directly (2):
- CAGL0E05148g: enables, IEA
- CAGL0F01771g: enables, IEA

GO term: mannosyl-oligosaccharide 1,2-alpha-mannosidase activity
Catalysis of the hydrolysis of the terminal (1->2)-linked alpha-D-mannose residues in an oligo-mannose oligosaccharide.
Identifier: GO:0004571
Parent terms: is a mannosyl-oligosaccharide mannosidase activity
